Disease: Glycogen storage disease due to glycogen branching enzyme deficiency, childhood combined hepatic and myopathic form
Species: Homo sapiens
Database: Orphanet rare diseases and associated genes
Identifier: ORPHA:308684
Parent terms: is a Glycogen storage disease due to glycogen branching enzyme deficiency

Associated genes (1):
- GBE1 (1,4-alpha-glucan branching enzyme 1): disease-causing germline mutation(s)
